# RNA uridylyltransferase activity

Organism: Aspergillus nidulans FGSC A4
Source: Gene Ontology annotations
Aspect: molecular function
Evidence codes: IBA biological aspect of ancestor

Catalysis of the reaction: UTP + RNA(n) = diphosphate + RNA(n+1).

Genes annotated directly (1):
- ANIA_07748 (protein cutA): enables, IBA

Identifier: GO:0050265
Synonyms: poly(U) polymerase activity; polynucleotide uridylyltransferase activity; UTP:RNA uridylyltransferase activity
Parent terms: is a uridylyltransferase activity; is a catalytic activity, acting on RNA
